# amplitude of sinusoidal movement variant

Organism: Caenorhabditis elegans
Source: WormBase phenotype annotations

Any variation in the extent of a vibratory movement (as a worm bend) measured from the mean position to an extreme position compared to control.

Genes whose perturbation gives this phenotype (225):
- 21ur-13027: (allele) WBPaper00043908
- 21ur-14100: (allele) WBPaper00043908
- 21ur-14233: (allele) WBPaper00043908
- 21ur-2262: (allele) WBPaper00043908
- 21ur-4260: (allele) WBPaper00043908
- 21ur-4646: (allele) WBPaper00043908
- 21ur-5158: (allele) WBPaper00043908
- 21ur-7268: (allele) WBPaper00043908
- 21ur-8078: (allele) WBPaper00043908
- acc-4: (allele) WBPaper00043908
- acd-2: (allele) WBPaper00043908
- acd-5: (allele) WBPaper00043908
- acr-11: (allele) WBPaper00043908
- acr-15: (allele) WBPaper00043908
- acr-18: (allele) WBPaper00043908
- acr-19: (allele) WBPaper00043908
- acr-21 (AcetylCholine Receptor): (allele) WBPaper00043908
- acr-23: (allele) WBPaper00043908
- acr-3 (Acetylcholine receptor subunit beta-type acr-3): (allele) WBPaper00043908
- acr-6 (AcetylCholine Receptor): (allele) WBPaper00043908
- acr-7: (allele) WBPaper00043908
- acr-9: (allele) WBPaper00043908
- apb-1: (allele) WBPaper00043908
- asic-1: (allele) WBPaper00043908
- asic-2: (allele) WBPaper00043908
- C01G10.20: (allele) WBPaper00043908
- C02D4.9: (allele) WBPaper00043908
- C15C8.6: (allele) WBPaper00043908
- C15C8.8: (allele) WBPaper00043908
- C25D7.19: (allele) WBPaper00043908
- C27H5.10: (allele) WBPaper00043908
- C27H5.9: (allele) WBPaper00043908
- C29E6.8: (allele) WBPaper00043908
- cat-2: (allele) WBPaper00043908
- cat-4: (allele) WBPaper00043908
- daf-3: (allele) WBPaper00043908
- daf-7: (allele) WBPaper00043908
- del-4: (allele) WBPaper00043908
- del-9: (allele) WBPaper00043908
- delm-1: (allele) WBPaper00043908
- delm-2: (allele) WBPaper00043908
- dkf-1: (RNAi) WBPaper00027322
- dnc-1 (Dynactin subunit 1;Dynein associated protein domain-containing protein): (allele) WBPaper00043908
- dop-1: (allele) WBPaper00043908
- dop-2: (allele) WBPaper00043908
- dop-3: (allele) WBPaper00043908
- dop-4: (allele) WBPaper00043908
- eat-16: (allele) WBPaper00043908
- egas-3: (allele) WBPaper00043908
- egl-1: (allele) WBPaper00043908
- egl-10: (allele) WBPaper00043908
- egl-11: (allele) WBPaper00043908
- egl-12: (allele) WBPaper00043908
- egl-13: (allele) WBPaper00043908
- egl-14: (allele) WBPaper00043908
- egl-15: (allele) WBPaper00043908
- egl-17: (allele) WBPaper00043908
- egl-18: (allele) WBPaper00043908
- egl-19: (allele) WBPaper00043908
- egl-2: (allele) WBPaper00043908
- egl-21 (Carboxypeptidase E): (allele) WBPaper00043908
- egl-23: (allele) WBPaper00043908
- egl-27: (allele) WBPaper00043908
- egl-28: (allele) WBPaper00043908
- egl-30: (allele) WBPaper00043908
- egl-31: (allele) WBPaper00043908
- egl-32: (allele) WBPaper00043908
- egl-33: (allele) WBPaper00043908
- egl-36: (allele) WBPaper00043908
- egl-4: (allele) WBPaper00043908
- egl-40: (allele) WBPaper00043908
- egl-46: (allele) WBPaper00043908
- egl-47: (allele) WBPaper00043908
- egl-49: (allele) WBPaper00043908
- egl-5: (allele) WBPaper00043908
- egl-50: (allele) WBPaper00043908
- egl-7: (allele) WBPaper00043908
- egl-8: (allele) WBPaper00043908
- egl-9: (allele) WBPaper00043908
- ets-10: (allele) WBPaper00043908
- F53F10.9: (allele) WBPaper00043908
- F54E4.4: (allele) WBPaper00043908
- F55A8.7: (allele) WBPaper00043908
- flp-1: (allele) WBPaper00043908
- flp-10: (allele) WBPaper00043908
- flp-12: (allele) WBPaper00043908
- flp-13: (allele) WBPaper00043908
- flp-16: (allele) WBPaper00043908
- flp-18 (SVPGVLRF-amide 3): (allele) WBPaper00043908
- flp-21 (GLGPRPLRF-amide): (allele) WBPaper00043908
- flp-28: (allele) WBPaper00043908
- flp-33: (allele) WBPaper00043908
- flp-7: (allele) WBPaper00043908
- flp-9: (allele) WBPaper00043908
- flr-1: (allele) WBPaper00043908
- gld-1: (allele) WBPaper00043908
- goa-1: (allele) WBPaper00043908
- gpa-10 (Guanine nucleotide-binding protein alpha-10 subunit): (allele) WBPaper00043908
- gpa-12: (allele) WBPaper00043908
- gpa-13 (Guanine nucleotide-binding protein alpha-13 subunit): (allele) WBPaper00043908
- gpa-14: (allele) WBPaper00043908
- gpa-15: (allele) WBPaper00043908
- gpa-16: (allele) WBPaper00043908
- gpa-17 (G Protein, Alpha subunit): (allele) WBPaper00043908
- gpa-2: (allele) WBPaper00043908
- gpa-3: (allele) WBPaper00043908
- gpb-2: (allele) WBPaper00043908
- gpc-1: (allele) WBPaper00043908
- hcf-1: (allele) WBPaper00043908
- ins-15: (allele) WBPaper00043908
- ins-16: (allele) WBPaper00043908
- ins-18: (allele) WBPaper00043908
- ins-2: (allele) WBPaper00043908
- ins-22: (allele) WBPaper00043908
- ins-25: (allele) WBPaper00043908
- ins-27: (allele) WBPaper00043908
- ins-28: (allele) WBPaper00043908
- ins-3: (allele) WBPaper00043908
- ins-30: (allele) WBPaper00043908
- ins-31: (allele) WBPaper00043908
- ins-35: (allele) WBPaper00043908
- ins-4: (allele) WBPaper00043908
- lev-8: (allele) WBPaper00043908
- lig-4: (allele) WBPaper00043908
- lin-39: (allele) WBPaper00043908
- lon-2: (allele) WBPaper00043908
- lov-1: (allele) WBPaper00043908
- mec-10 (Degenerin mec-10): (allele) WBPaper00043908
- mir-124: (allele) WBPaper00043908
- nca-2: (allele) WBPaper00043908
- nhr-95: (allele) WBPaper00043908
- nlp-1: (allele) WBPaper00043908
- nlp-12: (allele) WBPaper00043908
- nlp-15: (allele) WBPaper00043908
- nlp-17: (allele) WBPaper00043908
- nlp-20: (allele) WBPaper00043908
- nlp-3: (allele) WBPaper00043908
- npr-1: (allele) WBPaper00043908
- npr-10: (allele) WBPaper00043908
- npr-11: (allele) WBPaper00043908
- npr-12: (allele) WBPaper00043908
- npr-13: (allele) WBPaper00043908
- npr-20: (allele) WBPaper00043908
- npr-3: (allele) WBPaper00043908
- npr-4: (allele) WBPaper00043908
- npr-5: (allele) WBPaper00043908
- ocr-3: (allele) WBPaper00043908
- ocrl-1: (allele) WBPaper00043908
- odr-3: (allele) WBPaper00043908
- osm-9 (Ion transport domain-containing protein): (allele) WBPaper00043908
- pdl-1: (allele) WBPaper00043908
- pkc-1: (allele) WBPaper00043908
- rab-3: (allele) WBPaper00043908
- ric-19: (allele) WBPaper00043908
- scc-2: (allele) WBPaper00043908
- sem-4: (allele) WBPaper00043908
- ser-2: (allele) WBPaper00043908
- ser-4: (allele) WBPaper00043908
- ser-7: (allele) WBPaper00043908
- sma-2: (allele) WBPaper00043908
- sma-3: (allele) WBPaper00043908
- snf-1: (allele) WBPaper00043908
- snf-10: (allele) WBPaper00043908
- snf-2: (allele) WBPaper00043908
- snf-4: (allele) WBPaper00043908
- snf-5 (Sodium-dependent transporter snf-5): (allele) WBPaper00043908
- snf-6: (allele) WBPaper00043908
- snf-7: (allele) WBPaper00043908
- snf-8: (allele) WBPaper00043908
- sng-1: (allele) WBPaper00039786
- srp-8: (allele) WBPaper00043908
- sup-9: (allele) WBPaper00043908
- T10A3.2: (allele) WBPaper00043908
- T10A3.5: (allele) WBPaper00043908
- tba-1: (allele) WBPaper00036056
- tbh-1: (allele) WBPaper00043908
- tdc-1: (allele) WBPaper00043908
- trp-4: (allele) WBPaper00043908
- trpa-1: (allele) WBPaper00043908
- trpa-2: (allele) WBPaper00043908
- trpl-5: (allele) WBPaper00043908
- tyra-3: (allele) WBPaper00043908
- unc-1 (Band 7 domain-containing protein;Protein unc-1): (allele) WBPaper00043908
- unc-10: (allele) WBPaper00043908
- unc-101: (allele) WBPaper00043908
- unc-103: (allele) WBPaper00043908
- unc-104: (allele) WBPaper00043908
- unc-105: (allele) WBPaper00043908
- unc-108: (allele) WBPaper00043908
- unc-116: (allele) WBPaper00043908
- unc-118: (allele) WBPaper00043908
- unc-122: (allele) WBPaper00043908
- unc-127: (allele) WBPaper00043908
- unc-14: (allele) WBPaper00043908
- unc-18 (Acetylcholine regulator unc-18): (allele) WBPaper00043908
- unc-2: (allele) WBPaper00043908
- unc-26: (allele) WBPaper00043908
- unc-3: (allele) WBPaper00043908
- unc-30: (allele) WBPaper00043908
- unc-32: (allele) WBPaper00043908
- unc-34: (allele) WBPaper00043908
- unc-38: (allele) WBPaper00043908
- unc-4: (allele) WBPaper00043908
- unc-40: (allele) WBPaper00043908
- unc-42: (allele) WBPaper00043908
- unc-44: (allele) WBPaper00043908
- unc-55 (Nuclear hormone receptor unc-55): (allele) WBPaper00043908
- unc-60: (allele) WBPaper00043908
- unc-63: (allele) WBPaper00043908
- unc-68: (allele) WBPaper00043908
- unc-69: (allele) WBPaper00043908
- unc-7: (allele) WBPaper00043908
- unc-75: (allele) WBPaper00043908
- unc-76: (allele) WBPaper00043908
- unc-77: (allele) WBPaper00043908
- unc-79: (allele) WBPaper00043908
- unc-8: (allele) WBPaper00043908
- unc-80: (allele) WBPaper00043908
- unc-86: (allele) WBPaper00043908
- unc-89: (allele) WBPaper00043908
- unc-9 (Innexin;Innexin unc-9): (allele) WBPaper00043908
- vab-7 (Homeobox protein vab-7): (allele) WBPaper00043908
- W07E11.1: (allele) WBPaper00043908
- Y39B6A.87: (allele) WBPaper00043908
- ZK1010.t1: (allele) WBPaper00043908

Further genes annotated to more specific terms (84):
- gar-2 (G-protein coupled receptors family 1 profile domain-containing protein;Muscarinic acetylcholine receptor gar-2)
- gpa-9 (Guanine nucleotide-binding protein alpha-9 subunit)
- T19C4.5 (GLOBIN domain-containing protein)
- ser-5 (G-protein coupled receptors family 1 profile domain-containing protein)
- ZK1290.18 (ncRNA)
- pcdr-1 (Melatonin receptor pdcr-1)
- ins-11 (B-chain-like peptide)
- unc-29 (Acetylcholine receptor subunit beta-type unc-29)
- trp-2 (Transient receptor ion channel domain-containing protein)
- gpa-4 (Guanine nucleotide-binding protein alpha-4 subunit)
- T19C4.12 (ncRNA)
- npr-9 (Galanin-like G-protein coupled receptor npr-9)
- npr-25 (G-protein coupled receptors family 1 profile domain-containing protein)
- unc-37 (Transcription factor unc-37)
- flp-3 (TPLGTMRF-amide)
- del-1 (Amiloride-sensitive sodium channel subunit alpha;Degenerin del-1)
- K11G12.9 (ncRNA)
- mod-5 (Transporter)
- daf-5 (Ski protein homolog)
- T19C4.19 (ncRNA)
- egl-44 (TEA domain-containing protein;Transcription enhancer factor-like protein egl-44)
- acr-2 (Acetylcholine receptor subunit beta-type acr-2)
- flp-25 (FMRF-Like Peptide)
- lev-1 (Acetylcholine receptor subunit beta-type lev-1)
- bas-1 (Aromatic-L-amino-acid decarboxylase)
- nlp-2 (Neuropeptide-Like Protein)
- gly-2 (Alpha-1,6-mannosylglycoprotein 6-beta-N-acetylglucosaminyltransferase)
- npr-2 (G-protein coupled receptors family 1 profile domain-containing protein)
- gpa-11 (Guanine nucleotide-binding protein alpha-11 subunit)
- npr-7 (G-protein coupled receptors family 1 profile domain-containing protein)
- T14B1.1 (DUF4116 domain-containing protein)
- syg-1 (Ig-like domain-containing protein;Synaptogenesis protein syg-1)
- dpy-20 (Protein dumpy-20)
- ser-6 (G-protein coupled receptors family 1 profile domain-containing protein)
- nlp-8 (SFDRMGGTEFGLM)
- syd-9 (Zinc finger protein syd-9)
- egl-24
- unc-16 (JNK-interacting protein)
- gpa-6 (Guanine nucleotide-binding protein alpha-6 subunit)
- gpa-8 (Guanine nucleotide-binding protein alpha-8 subunit)
- egas-2 (EGF-like domain-containing protein)
- tyra-2 (Tyramine receptor tyra-2)
- nlp-14 (Neuropeptide-Like Protein)
- acr-10 (AcetylCholine Receptor)
- snf-11 (Transporter)
- gpa-5 (Guanine nucleotide-binding protein alpha-5 subunit)
- T19C4.t1 (tRNA-Leu)
- T19A6.1 (PQ-loop repeat-containing protein 1)
- pezo-1 (Piezo-type mechanosensitive ion channel component 1)
- 21ur-11728 (ncRNA)
- egl-6 (G-protein coupled receptors family 1 profile domain-containing protein)
- del-7 (Acid-sensing ion channel 1-like)
- dat-1 (Sodium-dependent dopamine transporter)
- mod-1 (Serotonin-gated chloride channel mod-1)
- npr-8 (G-protein coupled receptors family 1 profile domain-containing protein;putative G-protein coupled receptor npr-8)
- M01A10.7 (ncRNA)
- flp-6 (QQDSEVEREMM)
- zyg-9 (Zygote defective protein 9)
- trpl-2 (Ion_trans domain-containing protein)
- asp-9 (Peptidase A1 domain-containing protein)
- unc-98 (Zinc finger protein unc-98)
- egg-5 (Inactive protein-tyrosine phosphatase egg-5)
- gpa-1 (Guanine nucleotide-binding protein alpha-1 subunit)
- flp-20 (FMRF-Like Peptide)
- nlp-18 (Neuropeptide-Like Protein)
- C38D9.2 (RING-type domain-containing protein)
- ser-1 (G-protein coupled receptors family 1 profile domain-containing protein)
- trp-1 (Transient receptor ion channel domain-containing protein;Transient-receptor-potential-like protein)
- tom-1 (Lethal giant larvae homologue 2 domain-containing protein;V-SNARE coiled-coil homology domain-containing protein)
- ocr-4 (Ion transport domain-containing protein)
- flp-19 (WANQVRF-amide)
- tph-1 (Biopterin-dependent aromatic amino acid hydroxylase family profile domain-containing protein)
- flp-11 (SPLDEEDFAPESPLQ-amide)
- egl-37
- T01B6.1 (uncharacterized protein)
- jnk-1 (Stress-activated protein kinase jnk-1)
- unc-115 (Actin-binding lim zn-finger protein limatin involved in axon guidance)
- basl-1 (Aromatic-L-amino-acid decarboxylase)
- gpa-7 (Guanine nucleotide-binding protein alpha-7 subunit)
- egl-42
- egl-20 (Protein Wnt)
- T19C4.17 (ncRNA)
- unc-31 (Calcium-dependent secretion activator)
- syg-2 (Nephrin;Synaptogenesis protein syg-2)

Identifier: WBPhenotype:0004022
Synonyms: amplitude of body bends variant
Parent terms: is a body bend variant
Child terms with annotated genes: amplitude of sinusoidal movement decreased (38); amplitude of sinusoidal movement increased (54)
